Disease: leiomyosarcoma
Species: Danio rerio
Database: Alliance of Genome Resources disease annotations
Description: A smooth muscle cancer that can arise almost anywhere in the body, but is most common in the uterus, abdomen, or pelvis.
Identifier: DOID:1967
Synonyms: leiomyosarcomas
Parent terms: is a sarcoma; is a smooth muscle cancer
Evidence codes: IEA electronic annotation

Associated genes (7):
- cdkn2 (cyclin dependent kinase inhibitor 2): marker via orthology, IEA based on CDKN2A (Hsa)
- flt1 (fms related receptor tyrosine kinase 1): marker via orthology, IEA based on FLT1 (Hsa)
- kita (KIT proto-oncogene, receptor tyrosine kinase a): marker via orthology, IEA based on KIT (Hsa)
- kitb (KIT proto-oncogene, receptor tyrosine kinase b): marker via orthology, IEA based on KIT (Hsa)
- med12 (mediator complex subunit 12): implicated via orthology, IEA based on MED12 (Hsa)
- tert (telomerase reverse transcriptase): marker via orthology, IEA based on TERT (Hsa)
- xrn2 (5'-3' exoribonuclease 2): marker via orthology, IEA based on XRN2 (Hsa)
